Organism: Gallus gallus
Source: Gene Ontology annotations
Aspect: biological process
Evidence codes: IBA biological aspect of ancestor; IEA electronic annotation

Genes annotated directly (4):
- POLR1A (RNA polymerase I subunit A): involved in, IBA
- POLR1E (RNA polymerase I subunit E): involved in, IEA
- TAF1B (TATA-box binding protein associated factor, RNA polymerase I subunit B): involved in, IBA
- TCOF1 (treacle ribosome biogenesis factor 1): involved in, IBA

GO term: nucleolar large rRNA transcription by RNA polymerase I
The synthesis of the large ribosomal RNA (rRNA) transcript which encodes several rRNAs, e.g. in mammals 28S, 18S and 5.8S, from a nuclear DNA template transcribed by RNA polymerase I.
Identifier: GO:0042790
Synonyms: transcription of nuclear large rRNA transcript from RNA polymerase I promoter; transcription of nuclear rRNA large Pol I transcript; transcription of nucleolar large rRNA by RNA polymerase I
Parent terms: is a transcription by RNA polymerase I; is a rRNA transcription
